Organism: Homo sapiens
Source: Harmonizome dataset HMDB Metabolites of Enzymes
Set type: metabolite
Association: protein-metabolite associations by manual literature curation
Measurement: association by literature curation

Genes (34):
- APOC3 (apolipoprotein C3)
- CPT1B (carnitine palmitoyltransferase 1B)
- PLB1 (phospholipase B1)
- APOB (apolipoprotein B)
- PNLIPRP2 (pancreatic lipase related protein 2 (gene/pseudogene))
- P4HB (prolyl 4-hydroxylase subunit beta)
- MOGAT2 (monoacylglycerol O-acyltransferase 2)
- LIPF (lipase F, gastric type)
- APOA4 (apolipoprotein A4)
- MOGAT1 (monoacylglycerol O-acyltransferase 1)
- MGLL (monoglyceride lipase)
- APOE (apolipoprotein E)
- PNPLA3 (patatin like domain 3, 1-acylglycerol-3-phosphate O-acyltransferase)
- APOA1 (apolipoprotein A1)
- PNPLA4 (patatin like domain 4, phospholipase and triacylglycerol lipase)
- CD36 (CD36 molecule (CD36 blood group))
- MTTP (microsomal triglyceride transfer protein)
- LIPE (lipase E, hormone sensitive type)
- SLC27A1 (solute carrier family 27 member 1)
- PNLIPRP1 (pancreatic lipase related protein 1)
- DGAT1 (diacylglycerol O-acyltransferase 1)
- LIPC (lipase C, hepatic type)
- CEL (carboxyl ester lipase)
- LIPA (lipase A, lysosomal acid type)
- LPL (lipoprotein lipase)
- PNLIP (pancreatic lipase)
- LIPG (lipase G, endothelial type)
- MOGAT3 (monoacylglycerol O-acyltransferase 3)
- DGAT2 (diacylglycerol O-acyltransferase 2)
- APOA5 (apolipoprotein A5)
- CETP (cholesteryl ester transfer protein)
- CPT2 (carnitine palmitoyltransferase 2)
- CES1 (carboxylesterase 1)
- CPT1A (carnitine palmitoyltransferase 1A)

Gene list: TG(18:2(9Z,12Z)/20:5(5Z,8Z,11Z,14Z,17Z)/22:5(4Z,7Z,10Z,13Z,16Z))
Link: http://www.hmdb.ca/metabolites/HMDB52793
